replicative lifespan: increased
Candida albicans SC5314, Candida Genome Database phenotype annotations

The number of divisions that a cell undergoes before dying.

Genes whose perturbation gives this phenotype (1):
- SIR2 (Sir2p): overexpression, aneuploid, classical genetics, increased gene dosage by insertion of additional copy of the gene PMID:18691183
